Striated Muscle Contraction Mus musculus WP216
Mus musculus, Enrichr library WikiPathways 2016

Set type: genes taking part in a curated pathway
Resource: http://www.wikipathways.org/index.php/Download_Pathways

Genes (41):
Acta1, Acta2, Actc1, Actg1, Actn2, Actn4, Casq2, Des, Dmd, Jsrp1, Mybpc1, Mybpc2, Mybpc3, Myh1, Myh3, Myh4, Myh6, Myh7, Myh8, Myl1, Myl2, Myl3, Myl4, Myl9, Myom1,
Myom2, Neb, Smpx, Tcap, Tmod1, Tnnc1, Tnnc2, Tnni1, Tnni2, Tnni3, Tnnt1, Tnnt2, Tnnt3, Tpm3, Ttn, Vim
